# endocardial cushion cell development (GO:0061444)

Organism: Rattus norvegicus
Source: miEAA, GO Annotations indirect mature

microRNAs (1):
rno-miR-652-3p
